# ATF6 (activating transcription factor 6)

Organism: Homo sapiens
Source: ChEA3 tissue library, other lower GI
Content: genes co-expressed with the factor in samples of this tissue

Co-expressed genes (300):
AHCTF1, TRIP12, CBL, KPNA4, ICE1, RLIM, BLTP3B, USP32, RFX7, EPRS1, RNF169, ARID2, BMPR2, WAPL, RAB3GAP2, HEATR1, DIP2B, USP38, SEC24B, ANAPC1, TRAPPC11, CLTC, ATP7A, IARS1, FER,
KLHDC10, UBR1, TOPBP1, DICER1, CDC73, EIF4G2, KLHL11, SCAF8, WDR7, MED13, ATG2B, CAMSAP2, CDK17, RAB3GAP1, NF1, UBR3, PAK2, SENP1, PDS5A, RAB22A, ERCC6, EXOC2, ANKIB1, HIVEP1, TRIM37,
ACAP2, ZFX, CSDE1, RAPGEF2, ZZZ3, SEC23IP, ATP11B, STAG1, CDC42BPA, TP53BP2, QSER1, ZDBF2, AGO1, MALT1, USP24, SLC38A1, EPC2, ZMYM4, NUP205, PIK3R4, PBRM1, GSK3B, ERBIN, OPA1, RLF,
ANKRD17, TRIP11, ASH1L, SETX, RYK, KLHL15, LNPK, ATE1, AKT3, LATS1, LIN54, UBA2, COPB1, DYRK1A, BBS9, WWC2, UBE4A, LIN7C, DENND4C, BRD10, SBNO1, HBS1L, ARFGEF2, ATP2B1, NUP133,
KDM6A, DNAJC13, FNIP1, LNPEP, DMXL1, RBM12, TNKS, ZNF148, AFF4, SCYL2, NIPBL, ZBED6, CPSF2, NEK7, ZNF407, PRKCI, RAPGEF6, PANX1, CUL3, NIN, ARHGAP5, SMCHD1, RNF38, TAB2, MAML2,
MBNL1, GNA13, URI1, STRN, NCKAP1, DOCK4, CAND1, ZNF106, CDK13, AQR, REPS1, ASCC3, PIK3C2A, PCNX1, IPO5, USP25, XPO4, KIDINS220, UTP25, CSNK2A2, AGFG1, RALGAPB, POGK, ZFR, MKLN1,
SNX25, RC3H1, PIK3CA, SOS2, USP34, XRCC5, FNDC3B, KIF5B, MCFD2, EPG5, ZNF800, TASOR2, MSH6, ZFYVE9, COPB2, HIPK1, ECPAS, SNX13, RB1CC1, MCMBP, RANBP9, BACH1, ZNF518B, KCTD20, CCSER2,
RARS2, UGGT1, ATF7IP, ANKRD28, NCBP1, RPS6KC1, UBR2, SETD2, HECTD1, MEX3C, TPP2, AP3B1, GTF3C4, PPP2R5C, ALS2, FBXL4, CCDC6, LRP6, ASXL2, FBXO30, FGD6, AHR, LRPPRC, ATP11C, URB2,
ZNF644, MAP3K7, RABEP1, IPO11, ITCH, PHF3, CANX, PSME4, DOP1A, BLTP1, MTMR2, RELCH, FBXO38, CDC23, CUL2, BZW1P2, DNAJC3, ITGB1, IL1RAP, POLA1, SPG11, PRR14L, DLG1, CPD, CLOCK,
LTN1, CHM, CKAP5, KIF1B, SLC35F5, TOR1AIP1, VCPIP1, NFE2L3, MYO1B, CD47, PJA2, APAF1, GEMIN5, ARFGEF1, HSPA13, MYCBP2, ARHGAP12, RASA1, ATMIN, DNAJC16, SKIC3, ANKRD50, TMED8, BRAF, MAP2K4,
RBL1, ADAM17, MCTP1, MIA3, RBM27, MED23, GAPVD1, TNKS2, PLEKHA8, WDFY1, FEM1B, N4BP2, ADNP, FOXJ3, DARS2, NECTIN3, FRS2, NHLRC2, ZNF451, MPDZ, EXOC6B, VIRMA, MAN2A1, APC, TENT2,
USO1, CNOT1, TMX4, OTULIN, CRYBG3, MRTFB, ANKMY2, SEL1L, SP1, SP3, PIK3C3, SAMD12, ROCK2, STAG2, DSE, WNK1, ATXN7, ARL5A, ZC3H12C, ASPH, PANK3, TRAPPC8, SOS1, MRPS30, SLC49A4
